microRNA set: histone H3K56 methyltransferase activity (GO:0140759)
Species: Homo sapiens
Database: miEAA, GO Annotations indirect mature

microRNAs (5):
- hsa-miR-1-3p
- hsa-miR-17-5p
- hsa-miR-27b-3p
- hsa-miR-320b
- hsa-miR-615-3p
